# resistance to chemicals: absent (lithium chloride)

Organism: Saccharomyces cerevisiae S288C
Source: Saccharomyces Genome Database phenotype annotations

Genes whose perturbation gives this phenotype (2):
- BCK1 (mitogen-activated protein kinase kinase kinase BCK1): null, classical genetics, YPGal PMID:32639961
- EAP1 (Eap1p): null, classical genetics, YPGal PMID:32639961

Parent terms: is a resistance to chemicals: absent
